chylomicron
Homo sapiens, Gene Ontology annotations

A large lipoprotein particle (diameter 75-1200 nm) composed of a central core of triglycerides and cholesterol surrounded by a protein-phospholipid coating. The proteins include one molecule of apolipoprotein B-48 and may include a variety of apolipoproteins, including APOAs, APOCs and APOE. Chylomicrons are found in blood or lymph and carry lipids from the intestines into other body tissues.

Identifier: GO:0042627
Parent terms: is a plasma lipoprotein particle
Child terms with annotated genes: mature chylomicron (1); chylomicron remnant (2)
Aspect: cellular component
Evidence codes: IBA biological aspect of ancestor; IDA direct assay; IEA electronic annotation; TAS traceable author statement

Genes annotated directly (10):
- APOA1 (apolipoprotein A1): part of, IBA
- APOA2 (apolipoprotein A2): part of, IDA PMID:8245722
- APOA4 (apolipoprotein A4): part of, IDA PMID:3095477; IBA; IEA
- APOA5 (apolipoprotein A5): part of, IDA PMID:15528295; IBA
- APOB (apolipoprotein B): part of, IDA PMID:4363408; IDA PMID:8245722
- APOC1 (apolipoprotein C1): part of, TAS PMID:18992221
- APOC2 (apolipoprotein C2): part of, IDA PMID:8245722; IEA; IBA
- APOC3 (apolipoprotein C3): part of, IDA PMID:8245722; IBA
- APOE (apolipoprotein E): part of, IDA PMID:16935699; IDA PMID:8245722; IBA
- APOH (apolipoprotein H): part of, IDA PMID:222615
